Organism: Mus musculus
Source: miEAA, GO Annotations indirect mature

microRNAs (24):
- mmu-miR-1187
- mmu-miR-1839-5p
- mmu-miR-196a-5p
- mmu-miR-196b-5p
- mmu-miR-297a-5p
- mmu-miR-297b-5p
- mmu-miR-297c-5p
- mmu-miR-329-3p
- mmu-miR-331-5p
- mmu-miR-344d-3p
- mmu-miR-344e-3p
- mmu-miR-362-3p
- mmu-miR-363-5p
- mmu-miR-410-3p
- mmu-miR-466a-5p
- mmu-miR-466e-5p
- mmu-miR-466f-3p
- mmu-miR-466i-3p
- mmu-miR-466m-3p
- mmu-miR-466o-3p
- mmu-miR-466p-5p
- mmu-miR-467f
- mmu-miR-669f-3p
- mmu-miR-709

microRNA set: eukaryotic translation initiation factor 2B complex (GO:0005851)
